Disease: Charcot-Marie-Tooth disease type 1A
Species: Homo sapiens
Database: Orphanet rare diseases and associated genes
Identifier: ORPHA:101081
Parent terms: is a Partial duplication of the short arm of chromosome 17 syndrome; is a Charcot-Marie-Tooth disease type 1

Associated genes (1):
- PMP22 (peripheral myelin protein 22): disease-causing germline mutation(s), PMID:20301384
